Organism: Dictyostelium discoideum
Source: Gene Ontology annotations
Aspect: biological process
Evidence codes: IEA electronic annotation

Genes annotated directly (1):
- arsB: involved in, IEA

GO term: arsenite transport
The directed movement of arsenite into, out of or within a cell, or between cells, by means of some agent such as a transporter or pore.
Identifier: GO:0015700
Parent terms: is a transport
